Organism: Rattus norvegicus
Source: Gene Ontology annotations
Aspect: molecular function
Evidence codes: IEA electronic annotation; ISO sequence orthology

Genes annotated directly (3):
- Parp3 (poly (ADP-ribose) polymerase family, member 3): enables, IEA; ISO
- Parp1 (poly (ADP-ribose) polymerase 1): enables, IEA; ISO
- Parp2 (poly (ADP-ribose) polymerase 2): enables, ISO

GO term: NAD DNA ADP-ribosyltransferase activity
Catalysis of the transfer of the ADP-ribose group of NAD+ to a residue in double-stranded DNA.
Identifier: GO:0140294
Parent terms: is a pentosyltransferase activity
